# obstructive jaundice

Organism: Homo sapiens
Source: Rat Genome Database disease ontology annotations
Evidence codes: EXP inferred from experiment; ISO sequence orthology

A cholestasis characterized by yellowish pigmentation of the skin and sclera due to high bilirubin levels resulting from biliary tract obstruction.

Genes annotated directly (14):
- ADM (adrenomedullin): ISO PMID:20132852
- GPT (glutamic--pyruvic transaminase): ISO PMID:9161836
- UCP2 (uncoupling protein 2): ISO PMID:19632092
- CFH (complement factor H): ISO PMID:20132852
- IRF5 (interferon regulatory factor 5): ISO PMID:21737101
- CCL2 (C-C motif chemokine ligand 2): treatment, ISO PMID:15573249
- HMBS (hydroxymethylbilane synthase): ISO PMID:3963818
- LBP (lipopolysaccharide binding protein): ISO PMID:25093541
- ALB (albumin): ISO PMID:9161836
- PCNA (proliferating cell nuclear antigen): treatment, ISO PMID:12917765
- ABCB4 (ATP binding cassette subfamily B member 4): EXP from CTD PMID:22022477
- HMGB1 (high mobility group box 1): ISO PMID:21737101
- TLR2 (toll like receptor 2): treatment, ISO PMID:29366780
- CD14 (CD14 molecule): ISO PMID:25093541

Further genes annotated to more specific terms (15):
DHODH, EPB42, SPTB, CAD, TBX1, ANK1, SZT2, SLC4A1, SPTA1, ADD2, UMPS, RNF213, KLF1, GPI, SLC7A7

Identifier: DOID:13603
Synonyms: cholestatic jaundice; cholestatic jaundice syndrome; mechanical jaundice; obstructive hyperbilirubinemia
Parent terms: is a cholestasis; is a Jaundice
Child terms with annotated genes: hereditary spherocytosis (15)
